MERIOLIN 6
Homo sapiens, Probes & Drugs

Targets (8):
- CCNA1 (cyclin A1): cellular pActivity 8.29
- DYRK1A (dual specificity tyrosine phosphorylation regulated kinase 1A): biochemical pActivity 7.4
- CDK9 (cyclin dependent kinase 9): cellular pActivity 8.25
- CDK5R1 (cyclin dependent kinase 5 regulatory subunit 1): biochemical pActivity 8.52
- CDK2 (cyclin dependent kinase 2): cellular pActivity 8.29
- CCNT1 (cyclin T1): cellular pActivity 8.25
- CDK5 (cyclin dependent kinase 5): biochemical pActivity 8.52
- CCNA2 (cyclin A2): cellular pActivity 8.29
